# chemokine activity

Organism: Drosophila melanogaster
Source: Gene Ontology annotations
Aspect: molecular function
Evidence codes: IMP mutant phenotype

The function of a family of small chemotactic cytokines; their name is derived from their ability to induce directed chemotaxis in nearby responsive cells. All chemokines possess a number of conserved cysteine residues involved in intramolecular disulfide bond formation. Some chemokines are considered pro-inflammatory and can be induced during an immune response to recruit cells of the immune system to a site of infection, while others are considered homeostatic and are involved in controlling the migration of cells during normal processes of tissue maintenance or development. Chemokines are found in all vertebrates, some viruses and some bacteria.

Genes annotated directly (1):
- orion (orion): enables, IMP PMID:33758182

Identifier: GO:0008009
Parent terms: is a cytokine activity; is a chemokine receptor binding
